cullin family protein binding
Caenorhabditis elegans, Gene Ontology annotations

Binding to a member of the cullin family, hydrophobic proteins that act as scaffolds for ubiquitin ligases (E3).

Identifier: GO:0097602
Parent terms: is a protein binding
Aspect: molecular function
Evidence codes: IBA biological aspect of ancestor; IEA electronic annotation; IPI physical interaction

Genes annotated directly (2):
- mel-26 (Protein maternal effect lethal 26;Protein roadkill): enables, IPI with UniProtKB:Q13618 PMID:14528312; IPI with cul-3 PMID:14528312
- apc-11 (Anaphase-promoting complex subunit 11): enables, IEA; IBA

Genes annotated directly: enables, IBA (22):
skr-1, skr-17, skr-7, dcn-1, skr-5, skr-21, skr-3, inso-1, skr-18, skr-16, skr-2, skr-19, skr-4, R08E3.3, rbx-1, skr-14, skr-10, C16D2.1, skr-20, skr-6, skr-15, rbx-2
